Organism: Homo sapiens
Source: Harmonizome dataset GeneSigDB Published Gene Signatures
Set type: PubMedID
Association: gene-PubMedID associations by PubMedID of publication reporting gene signature
Measurement: association by data aggregation

Genes (173):
ADGRL1 ADH1A AGO2 AKAP3 ALDH1B1 ATP1A1 ATP6V1A ATP6V1C1 AZIN1 BCAP31 BCL2L2 CALCR CASC3 CBFB CCDC181 CCNF CEP170B CEP290 CES2 CHD9 CIAPIN1 CNGA3 CNKSR2 CPN1 CRLF3
CSNK2A2 CTCF CTNND1 CYP1A1 CYTH3 CYTIP DAAM1 DDX28 DGAT1 DGCR2 DHODH DHX9 DIP2A DNAJC7 DOCK2 DRC3 DYRK4 E2F4 EDC4 ELAC2 EMC2 EP400 EPHB4 ERAL1 ERGIC3
ESPL1 FAM169A FAM193A FAM216A FANCA FANCG FEM1C FMNL1 FNBP1L FOXE1 FUCA1 GDPD5 GFUS GPAA1 GRK4 GSN HIRIP3 HNRNPA1 HNRNPC HPRT1 HSPA4 IFI30 IFNAR1 INHBB INPP4B
ITGB4 ITPKC JAM3 KARS1 KATNB1 KHDRBS1 KIF11 KIF14 KLF4 LAD1 LANCL1 LGALS3 LRRC37A LSM6 LSR MAN1C1 MED1 MPHOSPH6 MPHOSPH9 MRPL28 MST1R MYL6B NAE1 NAP1L1 NCAPD2
NCKIPSD NFATC3 NPAS2 NR2F6 NSD2 NSL1 NUCB1 NUP93 OPRK1 OXCT1 PAXIP1 PCDH1 PDIA5 PDPN PFAS PHLPP2 PKIA PLOD1 PNPLA4 POLR2K PPP1R12A PRELP PRKCSH PRSS22 PSEN1
PSMB10 PSMD7 PTK6 PTPRC PWP1 RAD51C RAG2 RAN RBL2 RPL6 RPN1 RPN2 RPP30 RRBP1 SAT1 SCCPDH SERPINH1 SFPQ SMARCD1 SMARCE1 SNRPF SNURF SNX2 SPAG5 ST7
STAT5B TAF15 TAF1A TAGLN3 TASOR TCN1 TCTA TERT TICAM1 TMED10 TMEFF1 TMEM59 TOP2A TP63 TRADD TRAT1 TSPAN9 TUBA1A TYMS UBC UST XK ZNHIT3

Set: 20068086-ST1-5
Study: PMID:20068086
Link: http://genesigdb.org/genesigdb/signaturedetail.jsp?signatureId=20068086-ST1-5
